microRNA set: Zc3h11a
Species: Mus musculus
Database: miEAA, TransmiR Transcription factors precursor

microRNAs (142):
mmu-let-7a-2, mmu-mir-100, mmu-mir-101a, mmu-mir-101c, mmu-mir-1190, mmu-mir-12181, mmu-mir-12200, mmu-mir-12201, mmu-mir-125b-1, mmu-mir-130b, mmu-mir-132, mmu-mir-139, mmu-mir-146b, mmu-mir-1668, mmu-mir-185, mmu-mir-188, mmu-mir-1893, mmu-mir-192, mmu-mir-1928, mmu-mir-193a, mmu-mir-194-2, mmu-mir-1942, mmu-mir-195a, mmu-mir-1962, mmu-mir-1963,
mmu-mir-1970b, mmu-mir-211, mmu-mir-212, mmu-mir-218-2, mmu-mir-2861, mmu-mir-290b, mmu-mir-292b, mmu-mir-301b, mmu-mir-3060, mmu-mir-3064, mmu-mir-3065, mmu-mir-3073b, mmu-mir-3074-2, mmu-mir-3084-1, mmu-mir-3086, mmu-mir-3102, mmu-mir-330, mmu-mir-331, mmu-mir-339, mmu-mir-3473c, mmu-mir-3473f, mmu-mir-362, mmu-mir-3960, mmu-mir-3962, mmu-mir-3971,
mmu-mir-449a, mmu-mir-449b, mmu-mir-449c, mmu-mir-466f-4, mmu-mir-497a, mmu-mir-499, mmu-mir-500, mmu-mir-501, mmu-mir-5112, mmu-mir-532, mmu-mir-5620, mmu-mir-592, mmu-mir-615, mmu-mir-6236, mmu-mir-6352, mmu-mir-6372, mmu-mir-6376, mmu-mir-6387, mmu-mir-6391, mmu-mir-6409, mmu-mir-6516, mmu-mir-6537, mmu-mir-669n, mmu-mir-674, mmu-mir-6769b,
mmu-mir-688, mmu-mir-6905, mmu-mir-6907, mmu-mir-6919, mmu-mir-6921, mmu-mir-6924, mmu-mir-6930, mmu-mir-6936, mmu-mir-6940, mmu-mir-6944, mmu-mir-6945, mmu-mir-6964, mmu-mir-6966, mmu-mir-6967-1, mmu-mir-6977, mmu-mir-6978, mmu-mir-6979, mmu-mir-6986, mmu-mir-6988, mmu-mir-6999, mmu-mir-7001, mmu-mir-7006, mmu-mir-7011, mmu-mir-7016, mmu-mir-7019,
mmu-mir-7024, mmu-mir-7025, mmu-mir-7032, mmu-mir-7035, mmu-mir-7044, mmu-mir-7049, mmu-mir-7053, mmu-mir-7055, mmu-mir-7057, mmu-mir-7059, mmu-mir-706, mmu-mir-7062, mmu-mir-7066, mmu-mir-7073, mmu-mir-7084, mmu-mir-7090, mmu-mir-7115, mmu-mir-7119, mmu-mir-721, mmu-mir-7215, mmu-mir-7223, mmu-mir-7226, mmu-mir-7235, mmu-mir-7243, mmu-mir-760,
mmu-mir-7653, mmu-mir-7655, mmu-mir-7660, mmu-mir-7665, mmu-mir-7672, mmu-mir-7687, mmu-mir-7688, mmu-mir-8093, mmu-mir-8099-1, mmu-mir-8100, mmu-mir-8105, mmu-mir-8107, mmu-mir-8109, mmu-mir-8114, mmu-mir-8115, mmu-mir-8116, mmu-mir-9-3
